GO term: [4Fe-4S] cluster assembly
Species: Danio rerio
Database: Gene Ontology annotations
Description: The incorporation of four iron atoms and four sulfur atoms into an iron-sulfur cluster.
Identifier: GO:0044572
Synonyms: 4Fe-4S cluster assembly
Parent terms: is a iron-sulfur cluster assembly
Aspect: biological process
Evidence codes: IEA electronic annotation; ISS sequence or structural similarity

Genes annotated directly (2):
- fdx2 (ferredoxin 2): acts upstream of, ISS
- iscua (iron-sulfur cluster assembly enzyme a): involved in, IEA
